Set: amyotrophic lateral sclerosis
Species: Homo sapiens
Database: Harmonizome dataset KEGG Pathways
Description: A degenerative disorder affecting upper MOTOR NEURONS in the brain and lower motor neurons in the brain stem and SPINAL CORD. Disease onset is usually after the age of 50 and the process is usually fatal within 3 to 6 years. Clinical manifestations include progressive weakness, atrophy, FASCICULATION, hyperreflexia, DYSARTHRIA, dysphagia, and eventual paralysis of respiratory function. Pathologic features include the replacement of motor neurons with fibrous ASTROCYTES and atrophy of anterior SPINAL NERVE ROOTS and corticospinal tracts (MeSH).. An autosomal dominant inherited form of amyloidosis.|A degenerative disorder affecting upper MOTOR NEURONS in the brain and lower motor neurons in the brain stem and SPINAL CORD. Disease onset is usually after the age of 50 and the process is usually fatal within 3 to 6 years. Clinical manifestations include progressive weakness, atrophy, FASCICULATION, hyperreflexia, DYSARTHRIA, dysphagia, and eventual paralysis of respiratory function. Pathologic features include the replacement of motor neurons with fibrous ASTROCYTES and atrophy of anterior SPINAL NERVE ROOTS and corticospinal tracts. (From Adams et al., Principles of Neurology, 6th ed, pp1089-94) (Experimental Factor Ontology, EFO_0000253)
Set type: pathway
Association: protein-pathway associations from curated pathways
Measurement: association by literature curation

Genes (19):
- ALS2 (alsin Rho guanine nucleotide exchange factor ALS2)
- BAD (BCL2 associated agonist of cell death)
- BAX (BCL2 associated X, apoptosis regulator)
- BCL2 (BCL2 apoptosis regulator)
- BCL2L1 (BCL2 like 1)
- CAT (catalase)
- CCS (copper chaperone for superoxide dismutase)
- GPX1 (glutathione peroxidase 1)
- KARS1 (lysyl-tRNA synthetase 1)
- NEFH (neurofilament heavy chain)
- NEFL (neurofilament light chain)
- NEFM (neurofilament medium chain)
- PPP3CA (protein phosphatase 3 catalytic subunit alpha)
- RAB5A (RAB5A, member RAS oncogene family)
- RAC1 (Rac family small GTPase 1)
- SLC1A2 (solute carrier family 1 member 2)
- SOD1 (superoxide dismutase 1)
- SSR4 (signal sequence receptor subunit 4)
- TP53 (tumor protein p53)
